Organism: Homo sapiens
Source: Rat Genome Database disease ontology annotations
Evidence codes: IAGP association of genotype and phenotype; ISS sequence or structural similarity

Genes annotated directly (2):
- SH3TC2 (SH3 domain and tetratricopeptide repeats 2): IAGP from ClinVar PMID:17576681
- MPZ (myelin protein zero): IAGP from ClinVar; IAGP from OMIM; IAGP from ClinVar PMID:10071056; 29 more

Disease: Charcot-Marie-Tooth disease type 1B
A Charcot-Marie-Tooth disease type 1 that has material basis in heterozygous mutation in the gene encoding myelin protein zero (MPZ).
Identifier: DOID:0110152
Synonyms: Charcot-Marie-Tooth disease, autosomal dominant, with focally folded myelin sheaths, type 1B; Charcot-Marie-Tooth disease, demyelinating, type 1B; Charcot-Marie-Tooth disease, slow nerve conduction type, linked to Duffy; Charcot-Marie-Tooth disease, type 1B, with focally folded myelin sheaths; Charcot-Marie-Tooth disease, type IB; Charcot Marie Tooth neuropathy, type 1B
Parent terms: is a Charcot-Marie-Tooth disease type 1; is a autosomal dominant disease
